DSIF complex
Dictyostelium discoideum, Gene Ontology annotations

A heterodimeric protein complex formed of Spt4 and Spt5 proteins which is expressed in eukaryotes from yeast to man. DSIF is an inhibitory elongation factor that promotes RNA polymerase II transcriptional pausing, but can also stimulate transcriptional elongation under certain conditions, and may play a role in RNA processing via its physical association with mRNA capping enzymes.

Identifier: GO:0032044
Synonyms: 5,6-Dichloro-1-beta-D-ribofuranosylbenzimidazole sensitivity inducing factor complex; DRB sensitivity inducing factor complex; Spt4-Spt5 complex; Spt5-Spt4 complex
Parent terms: is a transcription elongation factor complex
Aspect: cellular component
Evidence codes: IBA biological aspect of ancestor

Genes annotated directly (2):
- spt4 (transcription initiation factor Spt4): part of, IBA
- spt5 (transcription initiation factor Spt5): part of, IBA
